generalized anxiety disorder
Xenopus tropicalis, Alliance of Genome Resources disease annotations

An anxiety disorder that is characterized by long-lasting anxiety that is not focused on any one object or situation.

Identifier: DOID:14320
Parent terms: is a anxiety disorder
Evidence codes: IEA electronic annotation

Associated genes (7):
- gper1 (G protein-coupled estrogen receptor 1): marker via orthology, IEA based on GPER1 (Hsa)
- htr1b (5-hydroxytryptamine (serotonin) receptor 1B, G protein-coupled): implicated via orthology, IEA based on HTR1B (Hsa)
- htr5a (5-hydroxytryptamine (serotonin) receptor 5A, G protein-coupled): implicated via orthology, IEA based on 5-HT1B (Dme)
- nr3c1 (nuclear receptor subfamily 3 group C member 1): implicated via orthology, IEA based on nr3c1 (Dre)
- slc6a4 (solute carrier family 6 (neurotransmitter transporter), member 4): implicated via orthology, IEA based on SLC6A4 (Hsa), SerT (Dme)
- slc6a4l (solute carrier family 6 (neurotransmitter transporter), member 4 like): implicated via orthology, IEA based on SerT (Dme)
- znf462 (zinc finger protein 462): implicated via orthology, IEA based on Zfp462 (Mmu)
